# positive regulation of endosome organization

Organism: Rattus norvegicus
Source: Gene Ontology annotations
Aspect: biological process
Evidence codes: ISO sequence orthology

Any process that activates or increases the frequency, rate or extent of endosome organization.

Genes annotated directly (1):
- Synj1 (synaptojanin 1): involved in, ISO

Further genes annotated to more specific terms (2):
- Pld3 (phospholipase D family, member 3)
- Pld4 (phospholipase D family, member 4)

Identifier: GO:1904980
Synonyms: positive regulation of endosome organisation; up regulation of endosome organisation; up regulation of endosome organization; up-regulation of endosome organisation; up-regulation of endosome organization; upregulation of endosome organisation
Parent terms: is a positive regulation of organelle organization; is a regulation of endosome organization
Regulates: positively regulates endosome organization
Child terms with annotated genes: positive regulation of intralumenal vesicle formation (2)
